Organism: Schizosaccharomyces pombe
Source: PomBase single-locus phenotype annotations

Genes whose perturbation gives this phenotype (1):
- fxn1 (frataxin): fxn1+ (wild_type, Overexpression, Enzyme assay data) PMID:24997422

Phenotype: increased catalase activity
A molecular function phenotype in which the observed rate of catalase activity is increased.
Identifier: FYPO:0005175
Parent terms: is a increased catalytic activity; is a abnormal catalase activity
